Organism: Homo sapiens
Source: miEAA, miRTarBase mature

microRNAs (92):
hsa-miR-3689c, hsa-miR-3689b-3p, hsa-miR-520d-3p, hsa-miR-520b-3p, hsa-miR-373-3p, hsa-miR-491-3p, hsa-miR-6893-5p, hsa-miR-502-3p, hsa-miR-21-5p, hsa-miR-665, hsa-miR-7977, hsa-miR-504-3p, hsa-miR-619-5p, hsa-miR-6779-5p, hsa-miR-3925-3p, hsa-miR-520a-3p, hsa-miR-4322, hsa-miR-520e-3p, hsa-miR-1273h-5p, hsa-miR-548ax, hsa-miR-30b-3p, hsa-miR-5698, hsa-miR-512-3p, hsa-miR-6809-3p, hsa-miR-372-3p,
hsa-miR-4649-3p, hsa-miR-5089-5p, hsa-miR-5195-3p, hsa-miR-125a-3p, hsa-miR-4252, hsa-miR-3152-5p, hsa-miR-4296, hsa-miR-501-3p, hsa-miR-512-5p, hsa-miR-17-5p, hsa-miR-4309, hsa-miR-302f, hsa-miR-498-5p, hsa-miR-6808-5p, hsa-miR-5589-5p, hsa-miR-510-5p, hsa-miR-3650, hsa-miR-519e-5p, hsa-miR-764, hsa-miR-485-5p, hsa-miR-3934-5p, hsa-miR-198, hsa-miR-302e, hsa-miR-145-5p, hsa-miR-5690,
hsa-miR-515-5p, hsa-miR-520c-3p, hsa-miR-20a-5p, hsa-miR-4731-5p, hsa-miR-143-5p, hsa-miR-4468, hsa-miR-4478, hsa-miR-3198, hsa-miR-6884-5p, hsa-miR-526b-3p, hsa-miR-548ao-5p, hsa-miR-6780a-5p, hsa-miR-520g-3p, hsa-miR-1827, hsa-miR-6865-5p, hsa-miR-302d-3p, hsa-miR-7160-5p, hsa-miR-4726-5p, hsa-miR-4753-3p, hsa-miR-4768-3p, hsa-miR-20b-5p, hsa-miR-302b-3p, hsa-miR-106b-5p, hsa-miR-302c-3p, hsa-miR-6506-5p,
hsa-miR-4265, hsa-miR-93-5p, hsa-miR-4722-5p, hsa-miR-3912-5p, hsa-miR-3689a-3p, hsa-miR-6836-3p, hsa-miR-6815-5p, hsa-miR-519d-3p, hsa-miR-6508-3p, hsa-miR-3929, hsa-miR-219b-3p, hsa-miR-302a-3p, hsa-miR-4640-5p, hsa-miR-940, hsa-miR-106a-5p, hsa-miR-122-5p, hsa-miR-520h

microRNA set: WSB1
